# interneuron migration (GO:1904936)

Organism: Mus musculus
Source: miEAA, GO Annotations indirect mature

microRNAs (35):
- mmu-miR-124-3p
- mmu-miR-136-5p
- mmu-miR-141-3p
- mmu-miR-15a-5p
- mmu-miR-181a-5p
- mmu-miR-1952
- mmu-miR-19b-3p
- mmu-miR-200a-3p
- mmu-miR-200b-3p
- mmu-miR-200c-3p
- mmu-miR-297a-5p
- mmu-miR-301b-3p
- mmu-miR-302a-3p
- mmu-miR-3086-3p
- mmu-miR-329-3p
- mmu-miR-343
- mmu-miR-3473c
- mmu-miR-362-3p
- mmu-miR-425-5p
- mmu-miR-466a-3p
- mmu-miR-466d-3p
- mmu-miR-466d-5p
- mmu-miR-466f-3p
- mmu-miR-466i-3p
- mmu-miR-466i-5p
- mmu-miR-466k
- mmu-miR-466l-5p
- mmu-miR-466m-3p
- mmu-miR-466o-3p
- mmu-miR-5110
- mmu-miR-541-5p
- mmu-miR-574-5p
- mmu-miR-698-3p
- mmu-miR-7a-5p
- mmu-miR-7b-5p
